Organism: Arabidopsis thaliana
Source: Plant Cistrome DAP-seq (O'Malley et al. 2016)
Assay: DAP-seq on PCR-amplified, unmethylated leaf genomic DNA
Peaks: 6590
Target rule: peak summit from 1,000 bp upstream to 200 bp downstream of the gene start

Genes with a peak near their start (1418):
5PTase12, 5PTase14, A/N-InvC, AAE1, AAE15, AAE18, AAE5, ABCB25, ABCB26, ABCC3, ABCF2, ABCG39, ABCG41, ABCG7, ABCI16, ABI5, ACBP3, ACBP5, ACO2, ACP1, ACP5, ACR8, ACYB-2, ADS4, AE7,
AGL78, AGL93, AGP11, AGP14, AKR2, AKR4C10, ALB1, ALDH2C4, AMI1, AMR1, AMSH2, AOC4, AOX1A, APC6, APK4, APO2, APT5, APX3, ARAD2, ARC5, ARF17, ARLA1D, ARP, ARP2, ARPC1A,
ARPN, ASG1, ASP1, AT1G02110, AT1G02330, AT1G02380, AT1G02700, AT1G02965, AT1G03240, AT1G03260, AT1G03270, AT1G03350, AT1G03390, AT1G03515, AT1G03935, AT1G04090, AT1G04171, AT1G04720, AT1G05070, AT1G05205, AT1G05220, AT1G05430, AT1G05740, AT1G05925, AT1G06100,
AT1G06149, AT1G06200, AT1G06265, AT1G06360, AT1G06380, AT1G06550, AT1G06560, AT1G06610, AT1G06750, AT1G07310, AT1G07615, AT1G07705, AT1G07747, AT1G07920, AT1G09010, AT1G09130, AT1G09260, AT1G09645, AT1G09820, AT1G09920, AT1G10090, AT1G10590, AT1G10770, AT1G11630, AT1G11640,
AT1G11900, AT1G11920, AT1G12150, AT1G12160, AT1G12380, AT1G12650, AT1G12960, AT1G13030, AT1G13360, AT1G13380, AT1G14160, AT1G14345, AT1G14450, AT1G14470, AT1G14480, AT1G14500, AT1G14570, AT1G14990, AT1G15150, AT1G15170, AT1G15320, AT1G15770, AT1G15810, AT1G16000, AT1G16445,
AT1G17232, AT1G17790, AT1G17960, AT1G18050, AT1G18270, AT1G19110, AT1G19130, AT1G19210, AT1G20380, AT1G21160, AT1G21500, AT1G21610, AT1G21790, AT1G22080, AT1G23580, AT1G24270, AT1G24310, AT1G24510, AT1G25230, AT1G25420, AT1G25480, AT1G26170, AT1G26180, AT1G26270, AT1G27385,
AT1G27435, AT1G27520, AT1G27530, AT1G27640, AT1G28040, AT1G28090, AT1G28327, AT1G28690, AT1G28760, AT1G30130, AT1G30475, AT1G30930, AT1G32225, AT1G32385, AT1G32430, AT1G32600, AT1G33709, AT1G33710, AT1G34070, AT1G34315, AT1G35330, AT1G43245, AT1G43810, AT1G44478, AT1G45100,
AT1G47570, AT1G47770, AT1G48150, AT1G48190, AT1G48195, AT1G48405, AT1G48690, AT1G48698, AT1G48700, AT1G48900, AT1G49420, AT1G50050, AT1G50575, AT1G50660, AT1G51920, AT1G52320, AT1G53542, AT1G53610, AT1G53620, AT1G53780, AT1G54355, AT1G55000, AT1G55340, AT1G56140, AT1G56180,
AT1G56700, AT1G58060, AT1G59570, AT1G60300, AT1G60560, AT1G60570, AT1G61410, AT1G61415, AT1G61770, AT1G62225, AT1G62333, AT1G62420, AT1G62820, AT1G62870, AT1G63220, AT1G64500, AT1G64572, AT1G64600, AT1G65200, AT1G66345, AT1G66660, AT1G67325, AT1G67350, AT1G67470, AT1G68140,
AT1G68200, AT1G68220, AT1G68300, AT1G68400, AT1G68670, AT1G68907, AT1G68930, AT1G69170, AT1G69460, AT1G69470, AT1G69480, AT1G69485, AT1G70600, AT1G71740, AT1G72020, AT1G72030, AT1G72340, AT1G72870, AT1G73320, AT1G73340, AT1G73570, AT1G73900, AT1G73940, AT1G73950, AT1G74050,
AT1G74055, AT1G74330, AT1G74400, AT1G75290, AT1G75335, AT1G75640, AT1G75650, AT1G76800, AT1G76840, AT1G76954, AT1G77138, AT1G77650, AT1G77746, AT1G77770, AT1G77880, AT1G77932, AT1G78170, AT1G78190, AT1G78280, AT1G78790, AT1G78910, AT1G79030, AT1G79060, AT1G79070, AT1G79075,
AT1G79080, AT1G79160, AT1G79770, AT1G79890, AT1G80040, AT1G80230, AT1G80890, AT2G01010, AT2G01020, AT2G01021, AT2G01023, AT2G01050, AT2G02050, AT2G02600, AT2G03130, AT2G03140, AT2G03410, AT2G04378, AT2G04390, AT2G04852, AT2G05270, AT2G05430, AT2G05645, AT2G06000, AT2G06002,
AT2G06908, AT2G07280, AT2G08986, AT2G10930, AT2G11623, AT2G12557, AT2G13422, AT2G14460, AT2G15340, AT2G15610, AT2G15880, AT2G16200, AT2G16510, AT2G17043, AT2G18090, AT2G18150, AT2G18920, AT2G18930, AT2G19080, AT2G19350, AT2G19740, AT2G19893, AT2G19970, AT2G20142, AT2G20500,
AT2G20625, AT2G20635, AT2G20820, AT2G20920, AT2G20970, AT2G21630, AT2G21980, AT2G22060, AT2G22690, AT2G23067, AT2G23100, AT2G23940, AT2G23945, AT2G24300, AT2G25410, AT2G25610, AT2G25870, AT2G25964, AT2G25970, AT2G26390, AT2G26511, AT2G26520, AT2G26610, AT2G27270, AT2G27310,
AT2G27670, AT2G27930, AT2G28460, AT2G29070, AT2G29590, AT2G29710, AT2G29995, AT2G30450, AT2G30505, AT2G30850, AT2G30960, AT2G31018, AT2G31610, AT2G32020, AT2G32970, AT2G33000, AT2G33180, AT2G33250, AT2G33430, AT2G33550, AT2G34040, AT2G34150, AT2G34530, AT2G34730, AT2G34985,
AT2G35637, AT2G36030, AT2G36280, AT2G36510, AT2G36724, AT2G36885, AT2G37110, AT2G37585, AT2G38500, AT2G38544, AT2G38590, AT2G38780, AT2G39795, AT2G39960, AT2G40081, AT2G40085, AT2G40400, AT2G40710, AT2G40820, AT2G41082, AT2G41120, AT2G41312, AT2G41790, AT2G42180, AT2G42190,
AT2G42760, AT2G42920, AT2G43230, AT2G43310, AT2G44040, AT2G44060, AT2G44430, AT2G44630, AT2G44730, AT2G44735, AT2G45135, AT2G45460, AT2G45590, AT2G45720, AT2G45820, AT2G45850, AT2G45860, AT2G46230, AT2G46300, AT2G46520, AT2G46995, AT2G47100, AT2G47115, AT2G47150, AT2G47560,
AT2G47570, AT2G47640, AT2G47680, AT2G47690, AT2G47720, AT2G47830, AT2G47844, AT2G47850, AT2G48060, AT2G48075, AT2G48121, AT2G48130, AT3G01323, AT3G01324, AT3G01325, AT3G01340, AT3G01516, AT3G01961, AT3G02080, AT3G02420, AT3G02500, AT3G02645, AT3G02670, AT3G02700, AT3G02880,
AT3G03160, AT3G03456, AT3G03460, AT3G04160, AT3G04310, AT3G04330, AT3G04350, AT3G04500, AT3G04750, AT3G04960, AT3G05327, AT3G05700, AT3G06000, AT3G06125, AT3G06200, AT3G06280, AT3G06520, AT3G07400, AT3G07700, AT3G07720, AT3G07850, AT3G07860, AT3G08520, AT3G08750, AT3G09100,
AT3G09480, AT3G09990, AT3G10290, AT3G10300, AT3G10350, AT3G10770, AT3G10780, AT3G11150, AT3G11405, AT3G11620, AT3G12030, AT3G12320, AT3G12540, AT3G12685, AT3G12880, AT3G12955, AT3G13280, AT3G14710, AT3G14960, AT3G15860, AT3G15870, AT3G16020, AT3G16060, AT3G16565, AT3G17090,
AT3G17400, AT3G17490, AT3G17670, AT3G18190, AT3G18230, AT3G18760, AT3G19235, AT3G19560, AT3G19620, AT3G19630, AT3G19650, AT3G19890, AT3G21140, AT3G21781, AT3G21900, AT3G22150, AT3G22660, AT3G22961, AT3G23260, AT3G23660, AT3G23760, AT3G23770, AT3G23850, AT3G24000, AT3G24110,
AT3G24190, AT3G24200, AT3G24516, AT3G24518, AT3G24850, AT3G25233, AT3G25240, AT3G25270, AT3G25577, AT3G25580, AT3G26480, AT3G26580, AT3G26770, AT3G27250, AT3G27910, AT3G28918, AT3G29635, AT3G29636, AT3G30220, AT3G30222, AT3G30705, AT3G30768, AT3G30769, AT3G30770, AT3G32040,
AT3G33293, AT3G33494, AT3G41761, AT3G41762, AT3G41768, AT3G41979, AT3G43153, AT3G43250, AT3G43280, AT3G43290, AT3G43432, AT3G43583, AT3G43740, AT3G44050, AT3G44070, AT3G44704, AT3G45190, AT3G45900, AT3G46450, AT3G46630, AT3G47010, AT3G47040, AT3G48860, AT3G49055, AT3G49060,
AT3G49420, AT3G49460, AT3G49640, AT3G50020, AT3G50022, AT3G50230, AT3G50320, AT3G50570, AT3G50674, AT3G51238, AT3G51670, AT3G51710, AT3G51760, AT3G51930, AT3G52120, AT3G52220, AT3G52230, AT3G52960, AT3G53140, AT3G53730, AT3G55060, AT3G55485, AT3G55710, AT3G55900, AT3G55910,
AT3G56020, AT3G56120, AT3G57060, AT3G57062, AT3G57930, AT3G57940, AT3G58210, AT3G58300, AT3G58600, AT3G58610, AT3G58676, AT3G58980, AT3G59780, AT3G60210, AT3G60310, AT3G60370, AT3G60410, AT3G60805, AT3G60897, AT3G60910, AT3G60960, AT3G61170, AT3G61550, AT3G61763, AT3G62140,
AT3G62245, AT3G62360, AT3G62370, AT3G62840, AT3G63090, AT3G63460, AT4G00030, AT4G00040, AT4G00085, AT4G00090, AT4G01000, AT4G01150, AT4G01410, AT4G01915, AT4G01925, AT4G01935, AT4G01995, AT4G02040, AT4G02740, AT4G02850, AT4G03295, AT4G03298, AT4G03435, AT4G03620, AT4G03630,
AT4G03635, AT4G04260, AT4G05490, AT4G05620, AT4G08455, AT4G08730, AT4G08760, AT4G08874, AT4G09500, AT4G09587, AT4G09750, AT4G09965, AT4G09970, AT4G10650, AT4G10950, AT4G11670, AT4G11770, AT4G13010, AT4G13030, AT4G13263, AT4G13450, AT4G13820, AT4G14490, AT4G14500, AT4G14740,
AT4G14815, AT4G15470, AT4G15715, AT4G15830, AT4G15840, AT4G15955, AT4G16060, AT4G16840, AT4G17020, AT4G17270, AT4G17800, AT4G17860, AT4G18692, AT4G18950, AT4G19080, AT4G19900, AT4G20760, AT4G21460, AT4G21500, AT4G21903, AT4G21926, AT4G22030, AT4G22050, AT4G22860, AT4G22980,
AT4G24231, AT4G24300, AT4G24310, AT4G24320, AT4G24440, AT4G24644, AT4G24820, AT4G25210, AT4G25315, AT4G25435, AT4G25550, AT4G25580, AT4G25719, AT4G26350, AT4G27654, AT4G28230, AT4G28330, AT4G28652, AT4G28670, AT4G29000, AT4G29270, AT4G29870, AT4G30090, AT4G30310, AT4G30320,
AT4G30350, AT4G30540, AT4G30690, AT4G31000, AT4G31230, AT4G31615, AT4G32160, AT4G32250, AT4G32272, AT4G32340, AT4G32440, AT4G32670, AT4G33480, AT4G33585, AT4G33945, AT4G34412, AT4G34415, AT4G34695, AT4G34880, AT4G35150, AT4G35380, AT4G35589, AT4G35785, AT4G36120, AT4G36130,
AT4G36150, AT4G36580, AT4G36648, AT4G37230, AT4G37280, AT4G37483, AT4G38215, AT4G38540, AT4G38640, AT4G38650, AT4G38700, AT4G38780, AT4G38781, AT4G38790, AT4G38932, AT4G39280, AT4G39300, AT4G39560, AT4G39672, AT4G39680, AT4G39700, AT4G39955, AT4G40065, AT4G40070, AT4G40085,
AT5G01350, AT5G01700, AT5G01870, AT5G01960, AT5G02520, AT5G02730, AT5G02740, AT5G03010, AT5G03030, AT5G03430, AT5G03660, AT5G03944, AT5G04000, AT5G05130, AT5G05330, AT5G05370, AT5G05450, AT5G05960, AT5G06043, AT5G07152, AT5G07225, AT5G07570, AT5G07730, AT5G08670, AT5G08680,
AT5G08695, AT5G09240, AT5G09380, AT5G09710, AT5G09830, AT5G10070, AT5G10080, AT5G10340, AT5G10455, AT5G10460, AT5G10690, AT5G10710, AT5G11480, AT5G11490, AT5G11770, AT5G11780, AT5G12240, AT5G12460, AT5G12980, AT5G13260, AT5G14240, AT5G14530, AT5G14990, AT5G15581, AT5G15845,
AT5G16420, AT5G16520, AT5G17080, AT5G17190, AT5G17570, AT5G19050, AT5G19300, AT5G19350, AT5G19390, AT5G19485, AT5G19700, AT5G20660, AT5G21020, AT5G21222, AT5G22140, AT5G22150, AT5G22610, AT5G22680, AT5G22690, AT5G22700, AT5G22788, AT5G23890, AT5G24879, AT5G25300, AT5G25340,
AT5G25440, AT5G26622, AT5G26990, AT5G27550, AT5G27560, AT5G27710, AT5G27889, AT5G27890, AT5G28052, AT5G28920, AT5G30520, AT5G32613, AT5G35320, AT5G35380, AT5G35604, AT5G36210, AT5G37450, AT5G37550, AT5G38220, AT5G38360, AT5G38700, AT5G38780, AT5G39410, AT5G39870, AT5G39880,
AT5G40190, AT5G40270, AT5G40847, AT5G41100, AT5G41109, AT5G41460, AT5G41580, AT5G42120, AT5G42203, AT5G42740, AT5G42950, AT5G43211, AT5G43310, AT5G43930, AT5G44660, AT5G44720, AT5G44760, AT5G44940, AT5G45180, AT5G45590, AT5G45630, AT5G45690, AT5G45973, AT5G47229, AT5G47350,
AT5G47610, AT5G48370, AT5G48530, AT5G49200, AT5G49210, AT5G49400, AT5G49555, AT5G49560, AT5G50030, AT5G50230, AT5G52815, AT5G53080, AT5G53588, AT5G53590, AT5G53840, AT5G54240, AT5G54970, AT5G55125, AT5G55210, AT5G55220, AT5G55380, AT5G55410, AT5G55893, AT5G56325, AT5G56900,
AT5G57010, AT5G57080, AT5G57330, AT5G57370, AT5G57840, AT5G57890, AT5G57950, AT5G58030, AT5G58330, AT5G58340, AT5G58450, AT5G59830, AT5G59970, AT5G59990, AT5G60000, AT5G60010, AT5G60030, AT5G60460, AT5G61630, AT5G61865, AT5G62065, AT5G62240, AT5G62650, AT5G62865, AT5G63620,
AT5G63680, AT5G63830, AT5G64160, AT5G64230, AT5G64401, AT5G64480, AT5G64730, AT5G64790, AT5G65205, AT5G65250, AT5G65290, AT5G65440, AT5G65495, AT5G66052, AT5G66060, AT5G66490, AT5G66980, AT5G67090, AT5G67200, AT5G67510, AT5G67550, ATA1, AtCDC48B, ATDUF1, ATG2,
ATG3, ATGSTF13, ATL5, ATOEP16-4, ATRAD17, ATTRX4, AUR2, AUR3, AVA-P1, BAM1, BAM7, BETA-OHASE 1, BGAL10, BGLU43, BG_PPAP, BHLH101, BIG, BPM2, BPM4, BRCA2B, BSU1, BUG22, BZIP49, CaS, CAX6,
CBSX4, CCMH, CDKB2;1, CDT1A, CGL1, CHIP, CI51, CIB22, CIPK22, CKA3, ckl4, CLPP5, CLPP6, CLT1, CNGC7, CNX1, COP13, CPK15, CPN60A, cPT5, CR88, CRF5, CRF8, CTF18, CTF2A,
CW7, CXIP2, CXXS2, CYC1BAT, CYC3B, CYCA2;1, CYCB1;3, CYCD3;2, CYP705A13, CYP705A15, CYP71A28, CYP721A1, CYP81D1, CYP81D2, CYP89A3, CYP93D1, DBE1, DCL1, DCL2, DEG13, DEK1, DEP, DGAT3, DIC3, DL1B,
DOF4.4, DRT111, DRT112, DTA2, DTA4, EB1C, EBP, EC1.5, ECH2, EDA12, EDA31, EDA4, EDS1, EIF2, EIL2, ELF4, ELF4-L4, ELF5A-1, ELM1, EM1, emb1129, EMB1444, emb1796, EMB2744, EMB2752,
EMB2757, EMB2770, EMB2813, EMB3141, EMF1, ENP, ERF110, ERF14, ERF9, ESP3, EULS3, EXO70A1, EXPA6, FACE2, FADA, FC2, FdC2, FH19, FHY1, FIP1, FIP2, FKBP12, FLA1, FLA10, FLA14,
FLA3, FRO3, FTSH1, FTSH11, FUS5, G6PD1, G6PD3, GAD5, GAS41, GCD1, GCS1, GH9B1, GH9B14, GlcNAc1pUT2, GLIP6, GLP5, GLYI8, GolS5, GolS7, GPRI1, GRF6, GRF8, GRP20, GSL1, GSL12,
GSTF8, GSTF9, GTA2, GTR2, GulLO5, GYRA, GYRB2, HA4, HAP2, HAP6, HB22, HDA05, HDA18, HEB2, HEMC, HEME2, HO4, HOS15, HSC70-1, HSFB3, HST, HTA7, IAR1, ICME-LIKE2, ICU2,
ILL2, IMPA-4, INO80, iPGAM1, IPK2a, IPT6, IQD24, ISI1, ISU2, ITPK1, J20, JAC1, JAZ10, KAB1, KEA5, KINESIN-12B, La2, LARP6a, LAS1, LAX1, LBD29, LBD35, LBD39, LEC2, LEP,
LEW1, LIP1, LKP2, LPA2, LRL3, LST8-1, LTP6, LTPG1, LURE1.2, MAP65-7, MBAC1, MBF1B, MC1, MC7, MEB1, MEE20, MES16, MHK, MHX, MIOX2, MIR780, MLP329, MMT, MPK5, MRL7-L,
MRLK, MSH1, MSL6, MT2A, MTO3, MYB41, MYB73, MYB77, MYB88, NAC044, NAC2, NACA2, NACA5, NADP-ME4, NAKR1, NAP57, NARA5, NBS1, NdhT, NEET, NF-YA3, NF-YB2, NF-YC8, NHL2, NHL3,
NHX6, NIA2, NIC2, NIH, NPSN13, NQR, NRPC1, NRT2.3, NTL, NUDT10, NUDT21, NUDT22, NUP155, OBP1, OEP6, OFP1, OLEO1, OPT3, ORP1A, OTC, OTP81, P5CS1, PAA1, PAF2, PAPS2,
PAR2, PARG2, PDC2, PDCB5, pde194, PDE338, PETE1, PEX1, PGM3, PGN, PHT3;3, PI4K GAMMA 4, PIA1, PIFI, PIRL2, PK3, PKR2, PKT4, PLC2, PLDALPHA1, PLDEPSILON, PLS, PMDH2, PMEI1, PP2-A4,
PP2-B1, PPa5, PPCK1, PPCK2, PPK1, PRA1.B3, PRA1.E, PRA7, PREP2, PRH75, PRK1, PRK2A, PRMT3, PRP3, PRP39, PRR2, PSAL, PSD3, PTAC14, PTAC17, PTAC6, PUP12, PUR5, PUT5, PUX4,
PYL13, QQT1, RAD51D, RAP2.9, RBE, RBL6, RBP45B, RCK, RCN1, REN1, REV7, RFNR1, RGS1, RHD4, RKD5, RLP52, ROP2, ROPGEF4, RPA2, RPL4, RPS11-BETA, RPS17, RPSAb, RSW3, SAC9,
SAG18, SCAMP5, SCO2, SCPL49, SCY1, SD3, SDH7, SDR5, SDRB, SEC5B, SERAT3;2, SHD, SHL1, SHT, SIB1, SIG2, SIGC, SIR, SK18, SKIP2, SKIP3, SMP1, SNF7.1, SNOR77, SOX,
SPL2, SPPL4, SQP1, SRF1, SRS2, STZ, SULTR4;1, SUV2, SVR3, SYP123, TAF2, TAF5, TAF6B, TAFII21, TBL10, TBL34, TBL42, TCP10, TET10, TIC55-II, TIM, TIP2;3, TOC33, TOM20-1, TOM22-I,
TOPII, TOPP7, TPK2, TPX2, TRA2, TSB1, TTN9, U11/U12-31K, U2.7, U49.1, U6-1, UBQ6, UBQ9, UCP3, UGP2, UGT76C1, ULT2, UMAMIT7, UNE2, UPL1, UTR1, VAB2, VAMP714, VHP2;2, VIIIA,
WIN1, WLIM2a, WRI4, WRKY28, WRKY34, WRKY45, WRKY60, WRKY66, WRR4, XERO1, XID, XRCC2, XRCC3, Y14, YCF37, YLS8, YLS9, ZYP1a

Regulon: MYB88 binding targets
Family: MYB
Product: myb domain protein 88
GEO sample: GSM1925478
